SARS-COV-2-S4-1-DOWN AMIODARONE
Homo sapiens, Enrichr library Enrichr Users Contributed Lists 2020

Set type: gene lists contributed by users
Resource: https://maayanlab.cloud/Enrichr

Down-regulated or lower (88):
ANAPC2, RPL8, GSTP1, DNM2, TRABD, MAZ, UBALD1, APRT, ZC3H3, HDAC7, RHBDF1, SREBF1, BSG, MBOAT7, MRPL28, ZDHHC8, SHARPIN, GFER, SLC25A22, LZTS2, ITPK1, NDST1, TRAF7, ERBB2, SLC52A1,
SF3A2, MAF1, BAG6, SCAND1, CTU2, SLC75A1, FOXM1, RALY, SH3GL1, ATP13A1, RPLP1, MED25, ISYNA1, SLC25A39, NOSIP, MPST, ATG2A, OPLAH, SYMPK, POLD2, SAC3D1, MAP1S, PAK4, TSSC4, TBL3,
LRFN4, NDUFA11, ZYX, DUS1L, HSPBP1, SAPCD2, SCAF1, DGKZ, AKT2, SPACDR, BRAT1, CASKIN2, SORBS3, SCAP, NDOR1, MFGE8, TONSL, RPL18A, PPP6R1, SLC52A2, AP2A1, ZNF628, PYCR1, BCAR1, TMUB1,
PTPN23, THAP4, CEP170B, NCLN, SLC12A9, INO80E, FBXL19, MBD3, SHKBP1, WDR18, CLUH, PRRC2A, INTS1
